# regulation of ERAD pathway

Organism: Sus scrofa
Source: Gene Ontology annotations
Aspect: biological process
Evidence codes: IBA biological aspect of ancestor; IEA electronic annotation

Any process that modulates the frequency, rate or extent of ERAD pathway.

Genes annotated directly (2):
- HERPUD1 (homocysteine inducible ER protein with ubiquitin like domain 1): involved in, IBA; IEA
- USP19 (ubiquitin specific peptidase 19): involved in, IEA

Further genes annotated to more specific terms (16):
- STUB1 (STIP1 homology and U-box containing protein 1)
- BCAP31 (B cell receptor associated protein 31)
- USP25 (ubiquitin specific peptidase 25)
- RNFT2 (ring finger protein, transmembrane 2)
- BAG6 (BAG cochaperone 6)
- UBQLN1 (ubiquilin 1)
- ATXN3 (ataxin 3)
- TMEM259 (transmembrane protein 259)
- USP14 (ubiquitin specific peptidase 14)
- LIMK2 (LIM domain kinase 2)
- RNFT1 (ring finger protein, transmembrane 1)
- USP13 (ubiquitin specific peptidase 13)
- AQP11 (aquaporin 11)
- SVIP (small VCP interacting protein)
- TMX1 (thioredoxin related transmembrane protein 1)
- UBQLN2 (ubiquilin 2)

Identifier: GO:1904292
Synonyms: regulation of endoplasmic reticulum-associated degradation
Parent terms: is a regulation of proteasomal protein catabolic process; is a regulation of response to endoplasmic reticulum stress
Regulates: regulates ERAD pathway
Child terms with annotated genes: negative regulation of ERAD pathway (4); positive regulation of ERAD pathway (13)
